Organism: Homo sapiens
Source: Enrichr library ENCODE TF ChIP-seq 2015 (part 1 of 2)
Set type: target genes near binding peaks of a transcription factor in ChIP experiments
Resource: http://genome.ucsc.edu/ENCODE/downloads.html

Genes (3781):
IZUMO1 VAMP2 KREMEN2 MIR208A GID4 DSCR10 PCSK1N SPRED1 PDE3B RPL39L LRCH1 MIR30E SNHG7 CLN8 FAM53B TMEM86A GRHPR ANKFY1 LOC649395 ZBED8L FLJ46300 CELA3B GPR37L1 CCDC24 KPNA6
PROC NOXO1 EPO LOC493754 NRF1 NR2C2AP ANGPTL2 ST7-OT4 ACER2 DHX36 PRPF3 SNORD114-23 USP36 PPIH MIR518C PIGF NAA80 MARS2 FGF17 SMIM7 OR4D9 EFHD2 PBDC1 SLC60A2 RP2
HARS2 DSCR4 KRT222 TRAF3IP2-AS1 DNPEP PGBD4 SLC48A1 ANKHD1-EIF4EBP3 MIR541 GTF2F1 SNORD114-27 LINC01590 GJB1 PTGES2 PEX11G TAF1C CYP4Z1 BRD4 PEAR1 TPSD1 EFNA4 TTC36 MEMO1 EAPP TSKS
AAR2 EIF2B4 MECR ABRAXAS2 TMEM220 FOXF1 ZNF212 SLC12A4 MIR4256 BIN2 MORN1 LOC375196 TPR CARS2 CRCT1 ZNHIT3 LOC100133091 HK3 LOC100507117 MGAT4B RPS6KA4 GADD45GIP1 TMEM38B CAPN15 CAPZA2
ABCG8 LOC728752 OR5AN1 MIR98 LOC100505624 U2AF1L4 NDUFA13 CMTM5 MTFR1 SLC25A15 PAPOLA HNRNPH2 GOSR1 RFWD3 FIRRM COPS9 ADAD2 NDUFV3 TRH BFSP1 FAM114A1 DEUP1 MIR3155B CCNB1IP1 SUZ12
ADH4 INPP5A TYMSOS ZNF431 ZNF225 MAPRE1 CEP68 CORO7 PER1 ZSCAN26 SSB EXOSC7 CATSPERG SMCO3 NAA11 GABPB1 VPS13D CEBPA PFKFB3 LOC283731 XPO5 GNG3 ESS2 LZTS2 MIS12
OSBPL6 LOC400643 SUGP1 LOC374443 MDC1 TMEM198 XPNPEP3 HSPA7 MMACHC POR PPP1R8 ZBTB18 BANF1 MRPS27 TRIR LOC643387 SLN FKBP6 ETF1 MIR181A1 FBN3 GNL2 CCDC174 CALU TULP3
BBS4 CUTC LCE1A FARP2 ANKRD16 CD244 B4GALT7 SNORA19 NDUFB9 IFT81 TNS1 MCM6 MIR3202-1 NUP50 MRPS2 ABO CCDC117 SLC27A2 PFN3 ATP23 RDM1 MIRLET7E DNAJC28 CFAP57 H3C8
GEMIN5 PHF20 YY2 APLP2 CBX7 DEPDC7 COA7 DAND5 CDAN1 KCTD17 SLC38A10 SEPTIN7 CALM1 DSCR8 MFAP1 KATNBL1 ALKBH5 SP4 MAN2B2 NOB1 TAF4B LFNG PSMD3 EMC1 STEEP1
DTNB UBXN7 PSMC3 SVBP KRT31 PPFIA1 MSRB1 ACP7 POLR1B MIR409 IL4 POGZ KLLN TMEM87A F8A2 POTEE ING3 CRAMP1 DARS2 LSM6 FAHD1 MIR520C HIPK1 YIPF3 KRTCAP3
SETDB2 SP2 ODC1 WDR13 ISCA1 C1QTNF12 TXN2 SNHG32 RPL23AP7 EIF6 MLX SNORD52 RPS16 PCNX3 SASS6 DEGS1 ZSWIM8 C5orf22 RINL CRELD1 KLHDC1 AARSD1 THAP3 OST4 FAM222B
TRAPPC13 ZNF780A MIR615 SNX9 GOLM2 KRT73 MTCH2 PAX3 LINC02693 S1PR5 ELP1 PLAC8L1 MT1G MRPS25 UBE2Q2 TRNT1 DMTN LRRC55 DCAF15 BMPR1A SNORD114-13 MRPL9 BIVM HNRNPA1L2 XPO6
SLFN12L PDSS2 TSR3 ARL13B LOC100233209 LAMB2 MARCHF2 ORC3 SNRPD2 CCDC61 C8orf58 MRPL52 SUPT3H SLC4A2 TRUB1 EIF3G COG7 KIR3DX1 SULT1C3 ZNF548 SERINC2 ZHX1-C8orf76 HBG1 WDCP SMIM11
ING1 TLNRD1 ACSM3 SPDYC GPATCH11 PRKCD MIR889 PSME3IP1 PDLIM5 TNPO1 ZNF224 FBXL6 FOXL2NB GLYR1 GDI1 SKIC8 FBXW8 MIR658 LOC441601 MROH5 SMG7-AS1 UBALD1 TPM3 EIF4G3 C5orf63
TRIB1 DORIP1 CHAC1 UBE2D4 VPS11 ZNF205 TP53TG5 AVP IPO7 TIMM29 LPXN POLD3 VPS25 PASK KIF22 NFATC2IP LOC388796 FAM86DP MFN1 NCKIPSD ZNF470 AREL1 CDC25C TXNDC9 FAM53A
CAND2 TIPIN DMAC2 SLC29A2 ITCH ECD POLR2G SNORA49 TRAF3 CBY1 E2F2 IFT88 C1QTNF6 MEF2B LOC645212 SYT7 PSMB10 TP53INP1 SH3TC1 SUGT1P1 OR10J3 HIRIP3 MIR4659B RPS19BP1 EXOC2
SCYL2 RNU4ATAC PKN3 GINS2 LOC285033 FAF1 RAB40C KRT38 XRN1 RMND1 CUEDC2 LOC283922 UBR4 POMT1 LIN52 CACNG2 ZNF428 ZNF621 ZNF628 MMD2 FXYD6-FXYD2 ZNF721 SETD5 ZBTB41 TRMT6
PSEN1 RHOB PRMT2IP RGN EIF4EBP2 SPICE1 SP100 ASB16-AS1 WDR73 AZU1 MARCHF3 MAP3K11 LCOR MIR4420 NIM1K NFE2L1 BTBD18 ZNF441 USP33 MBD1 KRAS MED24 DOCK8 SYNE2 SMYD5
NCDN OTUD3 MYL12A MIR624 SNORD7 TCEAL8 INPP4A ATP2A3 CENPS EIF4A3 INTS14 CHPT1 TRMT1 ARRDC2 MIR1229 TNFAIP8L2-SCNM1 MIR1184-3 KLK14 CDH16 ZMYND12 ESYT3 PLXNA4 LYAR FBXO34 COL5A1
ZDHHC11 RUFY1 ANKRD27 TMEM187 PFDN5 DSPP ZNF649 FAM220A POLR3C SKP1P2 LINC00485 AURKAIP1 TRIB3 ZSCAN21 PTPRN2 MED1 HADHB HTR3B MIR3658 SEC61G CCDC9 PGA3 OR10R2 LOC100507266 MYO9B
TRNAU1AP CCDC25 TYW1B SAFB DLAT ACO2 ALKBH7 SLC35F6 DRC9 RHEBL1 HPDL PSMD1 ZDHHC9 CMTR1 ZMAT2 TMEM222 ACOT9 CHDH MEIOB SAT2 RPS6KA2 SAMHD1 MIR487B B4GALT4 ZNF853
EFCAB14 HELZ2 NUCB2 JMJD4 SNORA38 MIR520A LRRFIP2 ACP2 PTBP3 DSCC1 NKPD1 PRRG2 H3C13 NCBP1 PTGER1 RTN4R ATP10A LRGUK LOC151174 THEM4 PLEKHA4 PRX KCNK17 MCUR1 ACAN
CPSF4 S100A3 IDI1 PIGG MCM7 BAGE3 ELAC1 CYFIP2 ZNF280D FBRS RSL1D1 CFHR5 TMEM39A CRYBB2P1 SPIN3 EIF3B EP300 ZNF589 PMPCA TNFRSF4 MOSPD3 MIR1208 RPL13AP6 GIT2 MYL2
ZSWIM3 PML SSR4P1 TEX56P CROT DDAH2 LOC728613 TSKU ZC3H7B SMU1 MIR3649 USP5 DSTYK TMEM273 PPP1R7 VDAC3 PPP1R16B SPI1 TATDN1 SNORD50B CCL27 SLC35A3 SIRT2 DKFZp451B082 MLXIPL
LOC729444 LINC00235 S100A11 TUBD1 TMEM192 NDOR1 ANO8 WASHC2C LOC149837 ZNF839 RNF113A COMTD1 MIR372 ZFP30 NIT2 ZNF823 IL37 ZNF787 LOC100289509 ZNF160 IDI2-AS1 LOC100526771 KIAA0586 RNF14 DBF4B
LOH12CR2 PSTK LIG1 BOP1 SMYD4 TUT1 ZNF543 RIPPLY3 AK3 ZNF175 SETX ARFGAP3 HAUS5 FGF11 DCPS LOC100507567 LOC723809 LETM2 PAFAH2 ZNF486 EYA3 MRPL37 CENPS-CORT FAM185A SPCS2
MROH1 MIA3 METTL6 MTCL2 KRTAP20-3 USF2 FOXE1 NRDC VPS29 GATA5 SBNO2 WASHC2A LOC654342 TAF13 KRTAP1-1 ELAVL3 C12orf60 SMC5 LAT2 COPE LOC100652846 RNF141 KHK SOCS3 PARL
LTN1 DTD2 MIR648 TUBA4A MAP2K7 SNORD114-28 LOC389791 PTDSS2 MRPS31 PCMT1 SART3 MIR4489 WASHC2EP THTPA LOC150185 MRPS7 TMEM106B FCER1G GFOD3P SRRM5 APEX1 LOC100506714 KAT6B LOC100286938 LRRC69
NOS2 ALG6 CCDC163 VPS72 ZBTB7A LRRC8B MKRN2 SLC37A1 USP8 MIR3671 PLEKHB1 SARNP SCAMP1 TIMM44 UBE2D1 LOC100506428 MIR642B LOC100506472 NAP1L4 TTC38 ASB3 LOC653160 CZIB RFC1 NCOR1P1
PGGHG IQUB RASA1 STARD7 SF1 GFOD2 DOLK CHMP7 TPST2 PLEKHA3 UTP23 CDADC1 SGSM2 CSRNP2 MSANTD3 RER1 EHD1 PI4KAP2 MRPL4 SLC45A2 IMPACT PSMB3 GSDMB XPNPEP2 SIGLEC10
CATSPER1 PPP1R13B TAX1BP3 MIR125A F8A1 OIP5 RAB32 THOC2 FSCN1 PATE2 TAF1B MSS51 RHOA N4BP2 OR1B1 MTMR6 CHGB ELP5 HINT3 TMEM130 COX6B1 PPP1R1B MIR4462 ZNF266 NOM1
METTL14 EPM2A TRAF5 BORCS8 ZPR1 L3MBTL2 REEP1 GNB3 ZNF438 MGST2 LOC147646 ANAPC16 VASH1 GFM1 ATXN7L1 TSR2 KLF17 ZNF668 KIF11 BEX4 WDR43 MIR3928 SNORA54 NUAK2 PTPN11
ZSCAN23 CRTC2 SNRNP48 MED4 DLGAP5 MARCKSL1 SNORD71 MRPL46 IRS2 MON1A ITGA5 TRAPPC2L MIR3187 ASB6 CETP ZSCAN9 XPC YJU2 NPTN ORMDL1 KAT6A MIRLET7F2 MIR762 CD34 RANGRF
MAP3K7 VASN SNX11 INTS8 ZC3H12A MRPS12 MIR377 ADORA3 TAOK1 GJA10 NIPA2 MINPP1 PLLP NTN3 WSCD2 NMRK2 CCDC167 DNASE1L1 PMM2 DAZAP1 FCGBP PFKL ANXA2R BEST4 GNMT
MIR526B SNORD111B LINC00052 GFI1B WRAP73 CRISP3 SSH2 KCNK16 SNORD114-26 PIP5KL1 IL10RA C1orf115 CEP43 DRG1 DHRS4 CCNB1 TXNDC11 FLYWCH1 ATP6AP1 MIR1178 PREP MBIP TMEM131 FNIP1 CREB3L1
LUC7L RIDA RNFT1 PRKCB LOC339529 TMEM72 WASHC5 HACD3 CCDC137 METTL18 ZFYVE27 RBM4 TRAPPC5 ZBTB3 TEDC2 HAUS3 PRPF39 PROCR DDOST MIRLET7BHG HPS6 SLC67A1-AS ASGR1 ARHGAP1 DENND1B
ZNF844 BID SLC35E2A CDC14A DNAJC11 HMGXB4 DDX28 CD2BP2 PWP1 NPHP4 CALN1 MFSD12 LRRC46 SNORA74A ZNF554 ZNF33B LOC100132707 PIP4K2C LOC100128881 ANKHD1 DENND1C DHX8 ANKRD18DP ZNF501 AGPAT5
MIR4710 PINK1 ASPHD1 SMIM8 UBR3 SPACA6 KPNA7 BBS1 SCD SLBP HRNR VPS53 OR10Z1 FLAD1 DHX32 LOC388849 RUVBL2 MRPL43 DNAJC25 RNF220 MIR518B GIMAP2 CST3 LOC646324 LOC100499177
KRT19 BCAS2 GANAB ZBED5 ALOX12B LOC145216 OR51M1 NUP155 OR10X1 DAGLB MIR431 RRM2 DYRK3 NDUFAB1 ZNF791 CYP3A5 NUP188 MIR487A GSTM4 LRWD1 LOC400927 PI4K2B ERF GCH1 LOC100507240
H2BC9 RNF41 SIPA1 DDX12P SLC43A1 MDM4 PMS2P3 DHRS13 THRAP3 ACVR1B SMCR5 SUN1 LOC100289361 GPATCH4 BAG4 DNAAF3 ACER1 ZNF236 SMARCD2 TRPM2 RASGRP1 MIR23A GSR EPM2AIP1 TMEM145
LEMD2 LOC284837 ZNF417 TCTA RAB12 TM7SF2 CCDC87 CCT6A FRS2 SLC9B1 TLR2 JAK2 CORO2A SND1-IT1 SNORD114-17 DNAJC1 TMLHE LOC147804 FOXN2 ARFRP1 LDLRAD2 ERO1A RGP1 SLC19A1 SNORA59B
CORT MTMR14 GMNN MLXIP RNASET2 MBOAT7 POFUT1 ABHD8 KRT28 CRLF3 IMPDH2 S100A7 RNF185 IKZF5 ADGRV1 ST7 LYRM9 RAD21L1 SLC35G1 MIR134 BRMS1 SPRYD4 HSPA4 OTUD6A FLJ22184
OR2A4 LOC100505658 GLMN SNORD10 PRPF6 SMCP TMEM161A FAHD2A YBEY MCOLN3 GMFB BORCS8-MEF2B PSMF1 BBS5 MUC17 ATP11A OSGEP AGAP5 CHRNG COMMD1 HEYL TSEN34 RNASEH1-DT AP1M1 CBX4
GRK6 KIAA2013 MAEA ILF2 HASPIN MIR320C2 UTP4 SUMO1 DDX21 KCTD13 KRTAP6-1 CTIF PLK5 TCIRG1 LTAP1 MOS H6PD CSNK1A1P1 HMGB3 LOC220729 STAC2 ACAP3 RAC1 PDPK1 CIP2A
ARF5 ORAI1 C1orf220 TLK1 S100P ZNF3 GDI2 SNORD42A HDAC6 CEP20 LOC145783 PGBD1 OR5B17 SURF2 MATN2 GHRL KIAA1143 ZNF37BP LOC647979 NOP56 MIR4659A CEP83 TMC5 NKAP BANP
ZNF101 VPS13B JMJD7 RABL2A PEX39 TMEM45A DENND4A FGFR3 YLPM1 DLGAP1-AS1 MRPL33 SIT1 RRP15 LIM2 SBNO1 IFI35 ZC3HAV1L KIFBP LOC100505933 ARL15 RAB4B-EGLN2 KCNG4 RBM45 CWF19L1 ERN1
TIPARP THUMPD3 TRPC4AP MIR3202-2 TM6SF2 SHQ1 STOML1 CD1D ARFGAP2 COXFA4L2 LSM4 POTEM HSPB1 DNAJC22 LATS1 ARK2N GPCPD1 MKNK2 MIR454 BCS1L ACACA BCKDHA LOC400958 COX8A TBCE
JTB ANKRD11 CLCN2 PSME3 INTS1 ADAT3 MIR4523 PIK3CD KRTAP6-2 RAD54B MIR3128 TNNT3 SERTAD2 NUP43 ZNF582 IFT56 LRRC52 TAF15 ATP6V0A1 YAF2 TSEN2 RIOX1 SUMF2 SRSF1 INTS11
DCAF12 ANO1 CREG1 GTF2B CLDN5 PLOD1 ASPDH SLC13A3 DNTTIP1 WDR48 CERS4 ZNF563 ZNF749 GUCA1B CELSR3 SH3BP1 ZC3H6 NDUFV1 KDELR1 RPS15 TMEM164 SMOX CCL7 CECR3 LOC283335
OSBPL7 TMEM126A THAP8 LSS LOC100129083 CLDN4 MARCO TRAPPC6B PSKH1 PISD SEZ6L2 SH3GL1 VPS13A SULT1A2 HECA TMA7 OR2K2 F2 RASA2 CDC23 POLE4 TIGD7 CORIN CARD9 DKC1
MIR4535 PCYT1B AHNAK WAPL WDR31 ABCA7 MICAL2 NLGN3 SCG5 MROH7-TTC4 TMEM240 IL16 CEP290 MEF2C TSSK6 GNPTG MIR99B GALNT11 S100A1 USB1 ZNF619 TTLL4 ACOX1 ZNF18 HMOX2
ANKRD13C-DT PLA2G5 PLD1 TMED2 ARPC4 DLX5 SYK CD9 MPZL3 OAZ2 ZNF586 MINDY2 GPX4 CD40 G6PC3 YTHDC2 H3C1 ING2 ADGRF4 CLEC14A USP42 KRT81 IGF2BP3 MAD2L1BP TMT1A
CHCHD4 CCDC110 TUFM EIF2B3 CRTAP PLD6 BLCAP CPSF6 RNF43 DHX38 ARFGAP1 ABHD13 LOC642846 BACH1 SLC29A1 RPL41 PRELID1 ADH1A FAM168B DEPDC4 ATAD3B CPED1 TMEM41A CNOT11 ROPN1L
PAQR4 CALR AKR1A1 MACROH2A1 BTBD19 SLC25A12 NOC4L BAGE5 PFKFB2 RIPK4 SNORA4 SLC49A4 OBP2A SEPTIN2 POLQ SELENOW LINC00115 VASP CDC45 LOC100499484 NOPCHAP1 RNF151 PRMT7 XRRA1 WDFY4
ITGAD PPIC ANXA4 ZPBP2 TVP23B GNAI2 CYBC1 EEF1AKMT2 MIR127 COL5A3 BRICD5 NIPSNAP3B LOC100129316 ZMYM1 MED25 NAAA TMEM167B ANKRD54 KLHL41 ZNF490 DNAH12 LINC01512 AQP9 SSX4 AP3B1
DIRAS1 IL32 IFFO2 CREB3 AURKB CNBP LOC100128977 ATG4B METAP2 SIK2 MIR486-1 RAB23 MBTPS2 CENPL COQ5 VSNL1 AGPS DNAJC8 VCL SOCS4 ZKSCAN8 MGAT4A SAA2 CRACR2B TRIOBP
KBTBD7 PWWP2A SKAP2 CRYBG2 FAM219A CHCHD6 LRRC14 ZNF510 LGI3 RBBP4 ANAPC1 UBE2L3 IRAG1-AS1 MRTO4 PARK7 CKM FRZB FAAP100 TMEM270 TRIM21 SERTAD3 PSPH CCNE1 MED8 CAPZB
MIR300 CD320 ALYREF G0S2 UGGT2 TPD52L1 MAP3K21 IFFO1 SLC2A10 PIBF1 MCAT MRPS16 JOSD2 RBM14-RBM4 INO80D RHOV LRPPRC APOC1P1 ZMYND10 TNFAIP1 FAM217A MED18 POLR2D RERE ATAD2
LSM7 PICSAR OR7E2P TNFRSF25 SORT1 PLPPR3 MRGBP FLJ37035 TUT7 PEBP1 NEBL SQSTM1 CXCR6 LARP1B LOC90246 OR10H4 CALM3 ATP6V0A2 NOA1 LOC100127888 RNF114 LOC440925 ATOH7 PIGQ N4BP3
PIAS4 CFD MAP7D1 AQR PDXP ZNF155 C1orf174 PXN DTWD2 LRRC59 SPATA6L MAPK8IP3 HES6 MIR553 REPS1 SIGLEC6 PILRB UBAC1 ADGRF2P IL17RB KIF5B NUFIP1 PRCP OTUD7B PIK3CG
NCK1 DGKZ KRT36 CREBZF CTU2 CASP9 CCNH ETV4 RIBC1 SPDYE8 RLIM MAPK8IP1 WIPF2 SNORA80E EP400 UROS LOC100507634 WDR70 MIR4519 SRM MAF TICAM1 METTL27 MIR1226 LOC253573
HDLBP PRR14L SLC30A1 MANBA KIAA1191 ZNF324B NEU1 CCL11 RNF169 COPS4 ERMP1 FBLIM1 LOC641515 CORO1B RSPH3 RNASEH1 CEP104 LOC100286844 NECAP2 HNRNPUL1 HAUS8 DROSHA MAP3K20 SRRM4 SLC6A6
LIPT1 MICALL2 PGS1 TAOK2 GAK MIR3620 FMR1 HAX1 PSD4 CD47 ST20-MTHFS LOC100505826 MPDU1 PIGK PIK3R3 LOC100507034 HACL2 OPN3 DAO BSDC1 MAGEH1 PFKP LOC151484 SNORD114-2 GPI
NISCH SNORD113-4 PDCL3 MIR4736 TP53BP2 PRR5 ZSWIM4 HSPB3 HOXB1 ZC2HC1A ZNF689 UQCR10 NDUFV2 IL17RC ZRANB2 MIR3155A LOC388499 ZNF396 OR5A2 LINC00163 FAM120AOS SNORD91A MDS2 MON2 LOC100130581
DNA2 RMND5B CD81 SIN3A PDE12 GYPE TMEM256 UTP6 AQP3 CD52 PALB2 GTF2I TIPE2 LOC153684 LLGL1 MAU2 ATR MIER3 MIR3668 POLR3K CEP19 TNFRSF10A BDH2 APOL4 SRSF3
ATF6 BTF3L4 SNORA59A KNOP1 MBTPS1 CARMIL2 FAM86HP ELAPOR1 CTSZ MIR4784 FAM241B PHF5A RTN4RL2 MIR656 PIGA TDRD10 GALNTL5 LINC00921 HIGD2B CCL2 ODF2 FMOD LOC595101 MST1 UBE4B
MRPS24 LOC645591 C18ORF21 LOC100130691 EN2 SFTPC MT1H ZNF786 MLST8 BCAP29 OR52B2 STK38 COMMD6 IER3IP1 SDHAF1 ABHD11 LOC253044 TRAPPC2 C22orf39 CEP85L CYP27C1 EPHA10 MIR4660 CYB5R5 ADCY7
GJC2 SLC37A3 PDF MRPL10 ERCC3 LOC100129196 PIP4K2A MTRF1 RNF11 ZNF226 ZHX1 PRKDC PCYT1A UFSP2 MLH3 DNAJC10 ANAPC2 ADSL GRIPAP1 NDUFA7 SINHCAF SENP5 SLC67A1 ARPC1A AGBL5
ASTE1 SDHA NAT10 DPF2 BLM ACTL6B DDHD1 SNORD121B BLOC1S2 CCDC88A SNRPD1 GNG2 LOC100292680 MAS1 POLD4 GARNL3 STOM MPZL1 CASP8 EAF2 LRRC71 SPA17 NRARP CDCA8 PLEKHM3
GANC HMGN4 HCFC1 OR51B2 ZNF862 BCAT2 C11ORF48 PRIM2 EMC9 SACK1D LOC100133286 MAGT1 RRAGA HYI CASTOR3P SETD7 KRT8 GTF2H2C ZC3H8 KRTAP20-2 PPP1R16A RPAP1 PODN EDF1 LGALS14
EEF2 CDK5RAP2 MIR1184-1 ZNF451 SYNJ2 GATAD1 UGCG COMMD2 MIA-RAB4B SYNM ZNF577 TARS1 LOC100287765 GP1BA GIMAP5 SAA4 KRTAP17-1 RPS2P32 PA2G4 FOXP1 PLEKHF2 NDUFS7 MIR4672 FASTKD5 MT2A
LOC100216546 CNN3 METTL2B UBOX5 ARHGAP17 CLDN24 CHMP2B CCDC40 MAP1S MLH1 HSPG2 PTPRA COPG1 CIDECP1 LINC00470 MIR608 CBY3 TAS2R46 C1QBP IL6R LINC00511 FUCA1 P2RY1 CHCHD10 DHDDS
KRT1 ZNF184 DHX57 PROB1 CLDN7 SNORD33 UBA6 ANLN PRKAA1 H4C6 TIFA ECM2 EPOP BBX CASKIN1 COX6A1 SHCBP1 DDIAS EVI5L CTNNBL1 APOBEC3H ANKMY2 FBH1 STIL LOC100129148
OSBPL8 OR6P1 RGS3 LDLRAD1 KDM5C IDH2 H1-8 CCM2L KCNQ2 MAGOHB LILRA5 CTSK TJP3 MIR382 MEG8 IRAK1BP1 BBS2 RINT1 ATP5IF1 ZNF14 FAM180B TMEM167A NHERF2 SLU7 SKP1
HTR1D FOS BCL2L2-PABPN1 VPS33B ADCY10 PCGF6 SSX1 WDR76 MINDY3 ZNF211 GAPDH NDC80 NPRL3 LY9 KCNJ14 KDM5B PIGL C17orf75 POLR1E ARHGAP27 LRRC37B SSX4B SS18L2 SNED1 BMS1P4
RCOR1 KRT35 SLIRP LIG4 TERB1 MCOLN1 MIR195 MIR3646 RARS2 SMNDC1 BIK MTR GK5 GPSM2 POGLUT2 LINC01000 HELB TONSL CYP4A22 ZNF483 EIF3K COL16A1 LOC100505681 BTBD7 NRBF2

Gene set: POLR2AphosphoS2 K562 hg19
